Basal cell carcinoma multiple
Homo sapiens, Enrichr library Rare Diseases GeneRIF Gene Lists

Set type: genes associated with a disease
Resource: https://www.ncbi.nlm.nih.gov/gene/about-generif

Genes (138):
CSMD1, CREB1, NGFR, GLO1, TERT, PRKAR1A, ING2, PROS1, GREM1, MAPK3, DDIT3, GATA3, TNFSF12, WNT5A, MMP14, FSCN1, RHEB, TYR, CXCL14, EGFR, SHH, MIR145, MIR17HG, PTCH2, TXNRD1,
TGFBR3, ERBB2, LOXL2, NEDD4, MIR21, SMO, AKR1B10, SLC19A2, DCC, ABCA1, JUND, MAPK9, CKS1B, KRT5, TP73, SNAI2, MAPK8, GSTZ1, CTNNB1, BAP1, VDR, DEK, RHOD, SRSF1, BOC,
GC, PDCD1, RET, KIR2DS1, BCL9, GAS5, SP1, PHLDA1, GLI1, MIR29C, SUFU, SMPD3, USF1, EIF2AK3, ASIP, DDB2, GJA1, SP3, NFKB1, CYLD, RBM14, ZBTB33, AIFM1, TP63, ATF3,
MIR143, SIM2, AVP, GSTP1, PTCH1, S100A2, FAT2, DBN1, KRT17, GSTT1, MTSS1, RNASEL, TG, CTNND1, NFE2L2, ITGA9, CDH1, MIR26A1, TP53, FAP, RGN, MIR29A, MUC4, KRT8, CD81,
TGFB1, MIR146A, MLH1, CSPG4, EIF2S1, MTOR, GSTM1, MC1R, UBE2I, ERN1, CD274, GLI2, ULK1, WNT9B, CDKN2A, PTEN, CD44, CTDSPL, NME1, UNC5C, MIR146B, BRCA1, LDOC1, TRPV1, BCL2,
RB1, MCL1, MAPK1, NTN1, KRT14, YAP1, ABCG2, OSMR, SCARB1, PAX2, XRCC3, SOX9, IHH
